Relations of Homo sapiens CHRNA7 in curated interaction databases, through Pathway Commons

CHRNA7 interacts with ADCY6 (BioGRID/HPRD) [PMID 12748066]; ANKLE2 (BioGRID) [PMID 33961781]; APOE (IntAct) [PMID 28750690]; APP (IntAct/HPRD) [PMID 10681545, 32814053]; ATXN1 (IntAct/BioGRID) [PMID 23275563]; BRWD1 (IntAct) [PMID 32814053]; CFTR (IntAct) [PMID 35156780]; CHRFAM7A (IntAct) [PMID 28750690]; DBF4 (IntAct) [PMID 32814053]; DCAKD (BioGRID) [PMID 33961781]; FNDC3A (BioGRID) [PMID 33961781]; FYN (BioGRID) [PMID 11278378]; GUCY1B1 (BioGRID) [PMID 33961781]; LYNX1 (IntAct) [PMID 27460145, 27485575]; LYPD6 (IntAct) [PMID 27344019]; MINDY1 (IntAct) [PMID 32814053]; NME2P1 (BioGRID) [PMID 33961781]; OSBPL8 (BioGRID) [PMID 33961781]; OXSM (BioGRID) [PMID 33961781]; PCNX3 (BioGRID) [PMID 33961781]; PIK3R1 (HPRD) [PMID 11278378]; PKMYT1 (BioGRID) [PMID 33961781]; PPP1CC (BioGRID) [PMID 30074282]; PPWD1 (BioGRID) [PMID 33961781]; PRNP (BioGRID) [PMID 20837487].
CHRNA7 interacts with PTER (BioGRID) [PMID 33961781]; RBBP4 (IntAct) [PMID 32814053]; SLC12A4 (BioGRID) [PMID 33961781]; SLURP1 (IntAct) [PMID 26905431]; SLURP2 (IntAct) [PMID 26905431]; SNW1 (IntAct) [PMID 32814053]; SNX14 (BioGRID) [PMID 33961781]; SREBF1 (BioGRID) [PMID 33961781]; TAP2 (BioGRID) [PMID 33961781]; UBAC2 (BioGRID) [PMID 33961781]; UBLCP1 (BioGRID) [PMID 33961781]; UFL1 (BioGRID) [PMID 33961781].
CHRNA7 is in a complex with GRIN1 (CORUM) [PMID 29261717]; GRIN2A (CORUM) [PMID 29261717].